Organism: Rattus norvegicus
Source: miEAA, GO Annotations indirect mature

microRNAs (11):
- rno-miR-216a-5p
- rno-miR-21-5p
- rno-miR-132-3p
- rno-miR-144-3p
- rno-miR-499-5p
- rno-miR-351-5p
- rno-miR-26a-5p
- rno-miR-21-3p
- rno-miR-26b-5p
- rno-miR-34a-5p
- rno-miR-212-3p

microRNA set: multicellular organismal response to stress (GO:0033555)
